Organism: Rattus norvegicus
Source: TransmiR v3, ChIP-seq

Level 1: binding at a predicted promoter (11):
rno-mir-122b, rno-mir-1949, rno-mir-204, rno-mir-21, rno-mir-297, rno-mir-3099, rno-mir-344i, rno-mir-449a, rno-mir-449c, rno-mir-709, rno-mir-7b

Level 2: binding at a promoter supported by high-throughput data (12):
- rno-mir-301a
- rno-mir-3571
- rno-mir-106b
- rno-mir-26b
- rno-mir-25
- rno-mir-361
- rno-mir-872
- rno-mir-133c
- rno-mir-338
- rno-mir-98
- rno-mir-93
- rno-let-7f-2

Transcription factor: Tcf4 (transcription factor 4)
